GO term: tubulin N-terminal-methionine acetyltransferase activity
Species: Canis lupus familiaris
Database: Gene Ontology annotations
Description: Catalysis of the reaction: acetyl-CoA + N-terminal L-methionyl-[tubulin] = CoA + H+ + N-terminal N(alpha)-acetyl-L-methionyl-[tubulin]. The N-terminus of both alpha- and beta-tubulin are acetylated.
Identifier: GO:0120519
Synonyms: tubulin N-terminal N-acetyltransferase activity
Parent terms: is a protein-N-terminal amino-acid acetyltransferase activity
Aspect: molecular function
Evidence codes: IBA biological aspect of ancestor; IEA electronic annotation

Genes annotated directly (1):
- NAT9 (N-acetyltransferase 9): enables, IEA; IBA
